Organism: Drosophila melanogaster
Source: Gene Ontology annotations
Aspect: molecular function
Evidence codes: IEA electronic annotation

Genes annotated directly (1):
- aurA (aurora A): enables, IEA

Further genes annotated to more specific terms (3):
grp Haspin JIL-1

GO term: histone H3 kinase activity
Catalysis of the transfer of a phosphate group to a histone H3.
Identifier: GO:0140996
Parent terms: is a histone kinase activity
Child terms with annotated genes: histone H3S10 kinase activity (1); histone H3T11 kinase activity (1); histone H3T3 kinase activity (1)
